Organism: Homo sapiens
Source: miEAA, miRPathDB GO Biological process mature

microRNAs (1):
hsa-miR-203a-3p

microRNA set: artery smooth muscle contraction
